ZNF430 (zinc finger protein 430)
Homo sapiens, ChEA3 tissue library, osteoblast

Content: genes co-expressed with the factor in samples of this tissue

Co-expressed genes (300):
FBXO15, TEX9, APOL4, CD6, RP11-124L9.2, TPH2, ZNF675, CFAP69, SLC22A25, CTCFL, RP11-749H20.3, ZNF562, NCMAP, SLC28A2, EFCAB12, NRSN1, DIPK2B, MPV17L, NDUFB9P1, FCRL5, ZNF429, INSL6, FGF13, ERVW-1, EYS,
CCL16, SMAD2, TAC4, ASPA, KCNV1, ADAM32, CAPS2, ACAP1, AC008072.1, ANKRD36BP2, CCDC122, AP002962.1, RP11-1023L17.2, GOLGA2P5, SPATA6L, IGFL4, ZNF385C, C4BPB, MEGF11, PDE6A, EFCAB3, IGSF6, MYORG, RP11-455G16.1, ADH4,
ARHGAP15, CYB5R4, ZNF483, ACSM2A, B4GALNT2, TMEM236, ZNF670-ZNF695, TMC2, PATE4, IQCF3, CCDC169, FYB2, RP11-386I23.1, YBX1P7, ODF2L, CHP2, UGT1A1, SERPINA10, AKR1B15, HTRA4, SIGLEC8, ZNF26, ACSM2B, HCAR1, CIAO2AP1,
ANKLE1, RORC, KLRD1, CSMD3, GUSBP2, ZNF19, CTD-2311M21.2, ZBP1, INMT, FER1L5, HMGN1P12, DNM1P51, RP11-467I20.4, ZNF506, CTD-2554C21.2, RP11-452D2.2, TMPRSS4, RP11-226E21.4, HMGB1P23, RP11-346C16.6, EPPIN, H2BC7, SULT1C5P, NPAP1, MYLK3,
AGO3, GALR1, ZNF431, TRAPPC3L, RDH16, ZNF471, RP11-98J23.1, CCDC30, ASB4, FAM47E, ZBTB25, CATSPERB, COX5BP3, ANXA13, DNAJC19P6, ITK, ADGRF1, ZNF766, STK33, ZNF426, PPP5D1P, ADGRE2, ALOX12P2, DNAH14, CFAP221,
NOPCHAP1, RP11-9J18.1, NXNL2, H2AC11, OLA1P3, SLFN12L, SLC25A39P1, H2BC15, ZNF208, RGSL1, ZNF519, RP11-384L8.2, SFT2D2, HTN1, SLC1A6, STK31, F2RL3, C10orf53, GTF2IP7, SPATA17, AC109344.1, DELEC1, USP8, ZNF765, TOGARAM2,
ZNF382, LHFPL5, ZNF383, HELB, FABP5P5, GADL1, HYKK, RP11-526A4.1, RPAP2, AC084290.2, ABO, KIAA2012, EML6, DLEU1, RP11-169L17.3, ZNF611, AL023806.1, H3C15, H3C14, ATP9B, UNC80, ONECUT3, LCLAT1, TTC16, IBA57,
FAM228B, MCCD1, RP11-719K4.7, OTUD4P1, TBC1D32, H2AC8, GSTO2, MPPED2, RP5-1063M23.3, ZNF814, LECT2, REL, MARCKSL1P2, FAM186A, ABHD1, HLA-DQA1, PPEF2, MTRFR, PTPRC, ANKRD20A19P, ERVFRD-1, MTARC1, H4C14, MTPAP, AC011242.5,
AGO1, RP11-111M22.2, ABCB5, MGAT4C, RP11-974F13.5, ZBTB3, H3C10, ACOXL, INTS6, ZNF557, ZNF124, ZNF273, MRPS21P7, RP11-320P11.1, ELOA3P, SLC24A2, FRK, CCDC125, ZNF891, DNAI4, H2AC19, POU5F2, TTYH1, AP3B2, PCBD2,
LRRC74B, RP11-551L14.4, SYCP1, PLLP, TBC1D31, CYP46A1, ACSM3, TCEANC, RP11-475E11.2, SLAMF6, ZSWIM1, ATP5MGL, SLC6A20, SACK1A, SCML4, POTEC, AL365202.1, MYO15A, MTO1, CTD-2017C7.3, SLC3A1, DIP2C-AS1, PCDHGB8P, PTPN7, HTN3,
RP1-76C18.1, ZNF774, ATP10B, TMEM213, LPAL2, OR7D2, ZNF568, FTO, DNAH6, ANKUB1, DCDC1, CYB5R5, HNRNPA1P54, ZNF587P1, FAM135B, ODAD1, ZNF268, SEC14L6, OR11A1, CFAP107, CRLF3, SNRPCP19, ESCO1, FAM227B, KCNJ15,
TOR1AIP2, CEP70, SLC60A2, DSG3, PKD2L2, RP11-8L18.2, ZNF493, ITPRID1, ADGRG2, ANKRD30BL, PLIN5, ATXN3, SPECC1, NUGGC, ZNF8, PIK3C2G, ARL17B, ZNF546, ZDHHC15, KCNE1, PLEKHA5, GPR137C, SCAI, SCG3, RP11-188P8.3
